Disease: autosomal dominant woolly hair
Species: Homo sapiens
Database: Rat Genome Database disease ontology annotations
Description: A familial woolly hair syndrome that has material basis in heterozygous mutation in the KRT74 gene on chromosome 12q13.13.
Identifier: DOID:0111573
Synonyms: ADWH
Parent terms: is a autosomal dominant disease; is a familial woolly hair syndrome
Evidence codes: IAGP association of genotype and phenotype

Genes annotated directly (1):
- KRT74 (keratin 74): IAGP from ClinVar; IAGP from OMIM
